Organism: Homo sapiens
Source: Enrichr library DisGeNET
Set type: genes associated with a disease
Resource: https://www.disgenet.org

Genes (18):
TTR GSTK1 GPT2 KRT31 GLB1 EDN1 IFNG IL5 TNFRSF18 IL2 CHIT1 IL4 IL13 SLCO6A1 TNF HSPA8 IL10 GPT

Set: Filariasis
